Gene-disease associations from all sources, text mining included, DisGeNET
Organism: Homo sapiens

Fluid overload: CYP11B1, CYP17A1, ATXN2, SH2B3
Foam cells in visceral organs and CNS: NPC1, NPC2
Foam cells with lamellar inclusion bodies: SC5D, SMPD1
Focal Cortical Dysplasia of Taylor, Type IIa: MTOR, TSC1, TSC2
Focal Cortical Dysplasia of Taylor, Type IIb: MTOR, TSC1, TSC2
Focal Dermal Hypoplasia: PORCN, ALB, GC, HCCS, WNT3A
Focal EEG discharges with secondary generalization: MECP2, KCTD7
Focal Epithelial Hyperplasia: BCL2, HLA-DRB1, RBM45
Focal Segmental Glomerulosclerosis 5: INF2
Focal Segmental Glomerulosclerosis Collapsing Variant: MYH9
Focal Sensory Seizure: KCNA1, PRRT2
Focal T2 hyperintense thalamic lesion: MORC2
Focal T2 hypointense basal ganglia lesion: COQ8A
Focal T2 hypointense brainstem lesion: KRIT1, PDCD10, CCM2
Focal T2 hypointense thalamic lesion: NF2, PDGFB, SMARCB1, SUFU
Focal Tonic Seizures: CLCN4, CDKL5, NGLY1, SLC25A22, SIK1
Focal chorioretinitis: CNGB3
Focal cortical dysplasia type IIa: NPRL3, DEPDC5
Focal dysplasia: FGFR3, PTEN, AKT3
Focal facial dermal dysplasia: CYP26C1, TWIST2
Focal lissencephaly: GPX4
Focal myoclonic seizures: PIGU, CACNA1D, HACE1, KCTD7
Focal oral mucinosis: S100A1, S100B
Focal palmoplantar keratoderma with joint keratoses: DSG1
Focal segmental glomerulosclerosis 1: ACTN4, ACE
Focal sensory auditory seizure: RELN, LGI1, MICAL1
Focal thyroiditis: CD274
Folate Malabsorption, Hereditary: SLC46A1, SARM1, FOLR1, FOLR2
Folate malabsorption: SLC46A1
Folate-dependent fragile site at Xq28: FMR1
Folate-responsive megaloblastic anemia: SLC46A1
Folate-unresponsive megaloblastic anemia: UMPS
Foley-Denny-Brown Syndrome: TPI1, XK, TRPA1
Folic acid measurement: MTHFR, BRAP, KIAA2013
Folic acid measurement, RBC: MTHFR, KIAA2013
Folinic acid responsive seizure syndrome: ALDH7A1
Follicle-stimulating hormone deficiency, isolated: FSHB, BRD2, SMAD4
Follicular B-cell non-Hodgkin's lymphoma: HAVCR2, IL2
Follicular T-Cell Lymphoma: TNFRSF8, MME
Follicular atrophoderma: ST14
